Organism: Gallus gallus
Source: Gene Ontology annotations
Aspect: molecular function
Evidence codes: EXP inferred from experiment; IBA biological aspect of ancestor; IDA direct assay; IEA electronic annotation; ISS sequence or structural similarity

Genes annotated directly (13):
- C10orf88 (C10orf88 homolog): enables, IBA; IEA
- ENTPD8 (ectonucleoside triphosphate diphosphohydrolase 8): enables, EXP PMID:11985621; EXP PMID:16101300; IEA
- HSPA9 (heat shock protein family A (Hsp70) member 9): enables, IEA; IBA; ISS
- ABCG8 (ATP binding cassette subfamily G member 8): contributes to, IEA | enables, IEA
- ABCG5 (ATP binding cassette subfamily G member 5): contributes to, IEA | enables, IEA
- HSPA5 (heat shock 70kDa protein 5 (glucose-regulated protein, 78kDa)): enables, IEA; ISS; IBA
- CHD4 (chromodomain helicase DNA binding protein 4): enables, IBA; IEA
- CHD7 (chromodomain helicase DNA binding protein 7): enables, ISS; IBA; IEA
- ENTPD2 (ectonucleoside triphosphate diphosphohydrolase 2): enables, IDA (occurs in gizzard smooth muscle) PMID:7744834; ISS; IEA
- CHD1 (chromodomain helicase DNA binding protein 1Z): enables, IBA; ISS; IEA
- KIF14 (kinesin family member 14): enables, IBA; IEA
- BLM (Bloom syndrome RecQ like helicase): enables, EXP PMID:28228481; IEA
- HSP90B1 (heat shock protein 90 beta family member 1): enables, IEA; IBA; ISS

Genes annotated directly: enables, IEA (157):
SMCHD1, ABCF3, CCT5, ATP7B, ABCC8, DDX10, ABCC13, SPG7, CCT3, ABCB1, ATP2A2, SUMF2, ABCD3, ATP8A1, TOR3A, VWA8, RFC4, ABCA3, SUPV3L1, ATP8B2, ATP8B1, DHX34, A0A8V1A7Z6, AK6, ATP9A,
ATP1A1, RHOBTB3, MORC1, TRIP13, LOC430766, ATP10D, LOC124416954, SMARCA5, SMC2, ATP10A, SMC1B, ABCA1, ABCC1, CCT4, CC2D1B, IGHMBP2, ABCC2, SMC4, ATP13A5, ABCC10, UPF1, ATP13A3, PSMC6, HYOU1, A0A8V0XKC1,
ATP2B4, CDC6, ABCB9, BCS1L, PSMC3, ATP10B, ATP2B2, ATAD5, AFG3L2, TCP1, ATP6V1A, ABCA2, PSMC2, ATP12A, HSPH1, MLH1, ABCA13, ATAD1, ABCB6, DHX58, ATP8A2, SHOC1, ABCA12, CCT2, HSPA4,
RAD54L2, TDRD9, ATP13A4, PSMC5, MYO1E, ATP13A2, LONP2, ABCA9, ABCG1, ABCB7, ABCC3, PFN2, KIF20B, TOR2A, ABCC5, ATP8B4, CHD1L, ABCG4, RAD50, LOC776719, TOR1B, CHTF18, ATP2C2, ATP11C, MSH2,
PSMC1, LOC121112994, ATP9B, WRNIP1, ABCA4, ATP2A1, ABCC6, ABCC9, ABCB1LA, XRCC5, RFC1, ABCA8, MYO19, ABCA5, ABCB8, ABCE1, ATP2A3, ABCB11, ABCA7, NAV2, YME1L1, ATP2C1, MORC4, ABCB10, RFC2,
EIF4A2, ATP1A2, BTAF1, ABCG2, HSPA4L, ATP1A3, IQCA1, ATAD3B, IFIH1, RNF213, ATP7A, ABCD2, LONP1, WRN, TAP2, CFTR, ATP13A1, ABCF2, TAP1, ABCB5, ATP11A, ABCC4, LOC417192, ATP8B3, NAV3,
SMC3, TOR1A, PMS1, ABCD4, TOR4A, ATP11B, RFC5

Genes annotated directly: enables, IBA (28):
- A0A8V0X2U4
- CHD1W (chromodomain helicase DNA binding protein 1W)
- CHD2 (chromodomain helicase DNA binding protein 2)
- CHD5 (chromodomain helicase DNA binding protein 5)
- CHD6 (chromodomain helicase DNA binding protein 6)
- INO80 (INO80 complex subunit)
- KIF13A (kinesin family member 13A)
- KIF13B (kinesin family member 13B)
- KIF15 (kinesin family member 15)
- KIF16B (kinesin family member 16B)
- KIF18A (kinesin family member 18A)
- KIF18B (kinesin family member 18B)
- KIF1A (kinesin family member 1A)
- KIF1B (kinesin family member 1B)
- KIF20AL (kinesin family member 20A-like)
- KIF21A (kinesin family member 21A)
- KIF21B (kinesin family member 21B)
- KIF23 (kinesin family member 23)
- KIF27 (kinesin family member 27)
- KIF28P (kinesin family member 28, pseudogene)
- KIF2A (kinesin heavy chain member 2A)
- KIF3C (kinesin family member 3C)
- KIF5B (kinesin family member 5B)
- KIF6 (kinesin family member 6)
- KIF7 (kinesin family member 7)
- KIF9 (kinesin family member 9)
- LOC107050721 (chromodomain-helicase-DNA-binding protein 3-like)
- MYO9B (myosin IXB)

Genes annotated directly: enables, ISS; IEA (16):
- RAD54L (RAD54-like (S. cerevisiae))
- DHX30 (DExH-box helicase 30)
- EIF4A3 (eukaryotic translation initiation factor 4A3)
- RAD54B (RAD54 homolog B (S. cerevisiae))
- FBXO18 (F-box protein, helicase, 18)
- ALPL (alkaline phosphatase, biomineralization associated)
- XRCC6 (X-ray repair cross complementing 6)
- FANCM (Fanconi anemia complementation group M)
- MCM8 (minichromosome maintenance 8 homologous recombination repair factor)
- BRIP1 (BRCA1 interacting protein C-terminal helicase 1)
- MCM3 (minichromosome maintenance complex component 3)
- ASCC3 (activating signal cointegrator 1 complex subunit 3)
- DDX6 (DEAD-box helicase 6)
- DDX1 (DEAD-box helicase 1)
- DDX42 (DEAD-box helicase 42)
- MCM9 (minichromosome maintenance 9 homologous recombination repair factor)

Genes annotated directly: enables, IEA; IBA (30):
AFG1L, ATAD2, ATAD2B, CARNS1, CLPX, FIGN, FIGNL1, FIGNL2, HSP90AA1, HSP90AB1, HSPA13, HSPA14, HSPA2, HSPA8, KATNA1, KATNAL1, KATNAL2, MDN1, NSF, NVL, OLA1, PEX1, PEX6, SPAST, SPATA5,
SPATA5L1, TRAP1, VCP, VPS4A, VPS4B

Genes annotated directly: enables, IEA; ISS (11):
ATP2B1, CCT6A, CCT7, CCT8, DDX55, DNA2, ERCC3, PMS2, RHOT1, RHOT2, TWNK

Genes annotated directly: enables, ISS (9):
- ACTA1 (actin alpha 1, skeletal muscle)
- ACTG1L (actin gamma 1 like)
- ACTG2 (actin, gamma 2, smooth muscle, enteric)
- ACTB (actin, beta)
- ACTA2 (actin, alpha 2, smooth muscle, aorta)
- ACTC1 (actin alpha cardiac muscle 1)
- MYO5A (myosin VA)
- MOV10 (Mov10 RISC complex RNA helicase)
- ACTG1 (actin gamma 1)

GO term: ATP hydrolysis activity
Catalysis of the reaction: ATP + H2O = ADP + H+ phosphate. ATP hydrolysis is used in some reactions as an energy source, for example to catalyze a reaction or drive transport against a concentration gradient.
Identifier: GO:0016887
Synonyms: adenosine 5'-triphosphatase activity; adenosine triphosphatase activity; adenosinetriphosphatase activity; ATP hydrolase activity; ATP phosphohydrolase activity
Parent terms: is a ribonucleoside triphosphate phosphatase activity; part of ATP-dependent activity
